GO term: glucose homeostasis
Species: Bos taurus
Database: Gene Ontology annotations
Description: Any process involved in the maintenance of an internal steady state of glucose within an organism or cell.
Identifier: GO:0042593
Parent terms: is a carbohydrate homeostasis
Child terms with annotated genes: intracellular glucose homeostasis (41)
Aspect: biological process
Evidence codes: IBA biological aspect of ancestor; IEA electronic annotation; ISS sequence or structural similarity

Genes annotated directly (7):
- ADGRF5 (adhesion G protein-coupled receptor F5): involved in, IBA
- CEBPA (CCAAT enhancer binding protein alpha): involved in, IEA; ISS
- CRTC2 (CREB regulated transcription coactivator 2): involved in, IEA; ISS
- FBN1 (fibrillin 1): involved in, ISS; IBA
- FBN2 (fibrillin 2): involved in, IBA
- INS (insulin): involved in, IBA
- RFX6 (regulatory factor X6): involved in, IBA; IEA

Genes annotated directly: involved in, IEA (27):
- G6PC2 (glucose-6-phosphatase catalytic subunit 2)
- NR1H4 (nuclear receptor subfamily 1 group H member 4)
- GCK (glucokinase)
- APPL2 (adaptor protein, phosphotyrosine interacting with PH domain and leucine zipper 2)
- DUSP29 (dual specificity phosphatase 29)
- CCN4 (cellular communication network factor 4)
- HNF1A (HNF1 homeobox A)
- TSC22D4 (TSC22 domain family member 4)
- HCRTR2 (hypocretin receptor 2)
- ADIPOR2 (adiponectin receptor 2)
- MCU (mitochondrial calcium uniporter)
- CRY2 (cryptochrome circadian regulator 2)
- OR4M1 (olfactory receptor family 4 subfamily M member 1)
- NEUROD1 (neuronal differentiation 1)
- STK11 (serine/threonine kinase 11)
- LEPR (leptin receptor)
- NGFR (nerve growth factor receptor)
- MLXIPL (MLX interacting protein like)
- WFS1 (wolframin ER transmembrane glycoprotein)
- PDK2 (pyruvate dehydrogenase kinase 2)
- GCGR (glucagon receptor)
- G6PC1 (glucose-6-phosphatase catalytic subunit 1)
- ALOX5 (arachidonate 5-lipoxygenase)
- KCNB1 (potassium voltage-gated channel subfamily B member 1)
- ADRA2A (adrenoceptor alpha 2A)
- CRY1 (cryptochrome circadian regulator 1)
- HNF4A (hepatocyte nuclear factor 4 alpha)

Genes annotated directly: involved in, ISS (5):
- ADIPOQ (adiponectin, C1Q and collagen domain containing)
- BGLAP (bone gamma-carboxyglutamate protein)
- RPS6 (ribosomal protein S6)
- SELENOT (selenoprotein T)
- STAT3 (signal transducer and activator of transcription 3)

Genes annotated directly: involved in, ISS; IEA (5):
ADISSP, IL6, GCG, MUSTN1, PARK7

Further genes annotated to more specific terms (34):
- AGER (advanced glycosylation end-product specific receptor)
- ATF2 (activating transcription factor 2)
- CARTPT (CART prepropeptide)
- CYP7A1 (cytochrome P450 family 7 subfamily A member 1)
- ERN1 (endoplasmic reticulum to nucleus signaling 1)
- FOXK1 (forkhead box K1)
- FSHB (follicle stimulating hormone subunit beta)
- FSHR (follicle stimulating hormone receptor)
- GPER1 (G protein-coupled estrogen receptor 1)
- HIF1A (hypoxia inducible factor 1 subunit alpha)
- HK1 (hexokinase 1)
- HK2 (hexokinase 2)
- HK3 (hexokinase 3)
- HKDC1 (hexokinase domain containing 1)
- IGF1R (insulin like growth factor 1 receptor)
- KAT5 (lysine acetyltransferase 5)
- MIR320A-1 (microRNA mir-320a-1)
- MIR320A-2 (microRNA mir-320a-2)
- NR1D1 (nuclear receptor subfamily 1 group D member 1)
- OGT (O-linked N-acetylglucosamine (GlcNAc) transferase)
- PCK1 (phosphoenolpyruvate carboxykinase 1)
- PCK2 (phosphoenolpyruvate carboxykinase 2, mitochondrial)
- PIK3R1 (phosphoinositide-3-kinase regulatory subunit 1)
- PIK3R2 (phosphoinositide-3-kinase regulatory subunit 2)
- PRKACA (protein kinase cAMP-activated catalytic subunit alpha)
- PTPRN (protein tyrosine phosphatase receptor type N)
- RAB11B (RAB11B, member RAS oncogene family)
- RAB11FIP2 (RAB11 family interacting protein 2)
- RPTOR (regulatory associated protein of MTOR complex 1)
- SIRT1 (sirtuin 1)
- SLC12A7 (solute carrier family 12 member 7)
- SLC39A14 (solute carrier family 39 member 14)
- UCP2 (uncoupling protein 2)
- USF1 (upstream transcription factor 1)
